Organism: Homo sapiens
Source: GenCC gene-disease validity submissions

Genes (1):
- PEX11B (peroxisomal biogenesis factor 11 beta): strong (autosomal recessive, Ambry Genetics); strong (autosomal recessive, Labcorp Genetics (formerly Invitae)) PMID:22581968 PMID:26233629; definitive (autosomal recessive, G2P) PMID:22581968 PMID:28129423; strong (autosomal recessive, PanelApp Australia) PMID:20301621 PMID:22581968

Disease: peroxisome biogenesis disorder 14B
Identifier: MONDO:0013967
